GO term: negative regulation of peroxisome proliferator activated receptor signaling pathway
Species: Rattus norvegicus
Database: Gene Ontology annotations
Description: Any process that stops, prevents, or reduces the frequency, rate or extent of the peroxisome proliferator activated receptor signaling pathway.
Identifier: GO:0035359
Synonyms: negative regulation of peroxisome proliferator activated receptor signalling pathway; negative regulation of peroxisome proliferator-activated receptor signaling pathway; negative regulation of PPAR signaling pathway
Parent terms: is a regulation of peroxisome proliferator activated receptor signaling pathway; is a negative regulation of intracellular signal transduction
Regulates: negatively regulates peroxisome proliferator activated receptor signaling pathway
Aspect: biological process
Evidence codes: IDA direct assay; IEA electronic annotation; IMP mutant phenotype; ISO sequence orthology; ISS sequence or structural similarity

Genes annotated directly (5):
- Cyp2j4 (cytochrome P450, family 2, subfamily j, polypeptide 4): involved in, IMP PMID:25840911
- Huwe1 (HECT, UBA and WWE domain containing E3 ubiquitin protein ligase 1): involved in, ISS; ISO
- Mir27b (microRNA 27b): acts upstream of, IDA (occurs in lung; has input Pparg) PMID:25795136 | involved in, ISO
- Plin5 (perilipin 5): involved in, ISS; IEA; ISO
- Stub1 (STIP1 homology and U-box containing protein 1): involved in, ISS; IEA; ISO

Genes annotated directly: involved in, ISO (4):
- Asxl1 (ASXL transcriptional regulator 1)
- Mir34a (microRNA 34a)
- Paqr3 (progestin and adipoQ receptor family member 3)
- Twist1 (twist family bHLH transcription factor 1)
